nuclear appearance number defective early emb
Caenorhabditis elegans, WormBase phenotype annotations

The size, number and organization of the components of the nuclei in the early embryo deviate from control . In C. elegans, this is characterized by nuclei that are completely missing or are significantly smaller than normal; often accompanied by spindle and cytokinesis defects.

Identifier: WBPhenotype:0001035
Parent terms: is a embryonic cell morphology variant; is a nucleus defective early emb
Child terms with annotated genes: nuclear morphology variation early emb (64); nuclear number defective early emb (137)

Genes whose perturbation gives this phenotype (2):
- cyk-3 (Ubiquitin carboxyl-terminal hydrolase cyk-3): (RNAi) WBPaper00004933
- zyg-8 (Serine/threonine-protein kinase zyg-8): (allele) WBPaper00030890

Further genes annotated to more specific terms (166):
ostd-1, tac-1, lis-1, klp-18, C17G10.13, gna-2, rps-7, npp-11, ran-3, cdc-48.2, atad-3, cpsf-2, sds-22, F56C11.5, dad-1, cyb-2.1, fars-1, mei-1, rnr-1, T10B5.3, aspm-1, cye-1, spt-16, his-68, such-1,
cyk-4, puf-6, csg-1, cdc-5L, dhc-1, mcm-3, icp-1, dmo-6, rack-1, puf-7, npl-4.2, pold-1, adsl-1, cmd-1, npp-4, mcm-7, capg-1, rab-11.1, gpr-2, nxt-1, M03D4.4, ima-2, pri-2, vrk-1, csg-4,
knl-3, ZK1127.5, dut-1, nud-1, mesp-1, npr-30, tbg-1, mtr-4, npp-13, cyb-2.2, npl-4.1, klp-16, dli-1, npp-19, sur-6, memi-3, cyb-1, pri-1, lin-5, pole-1, cin-4, csg-6, cpsf-4, ruvb-2, attf-2,
npp-10, csg-7, hcp-4, cyb-3, dyrb-1, gpr-1, rsa-1, mix-1, npp-1, rpl-19, cdc-48.1, baf-1, rga-3, syx-4, gfat-2, pygl-1, cyk-1, sqv-5, ccf-1, cpg-1, npp-9, cnep-1, air-2, csg-2, eftu-2,
nepr-1, cyp-31A2, bir-1, 21ur-12960, ify-1, mei-2, klp-15, rfc-4, F33D11.10, plk-1, spd-5, lem-2, cdc-14, mcm-4, smc-4, K06A5.2, mbk-2, snr-6, ran-1, mcm-6, knl-2, bub-1, aos-1, cTel54X.2, emb-27,
cpg-2, cdc-25.1, ndc-80, mig-22, hmg-3, lpin-1, ZK688.9, taf-5, csg-8, sqv-6, syf-1, cul-2, npp-8, him-10, mcm-5, zen-4, top-2, puf-3, fbxa-6, npp-3, mel-28, wdr-20, pcn-1, lmn-1, npp-7,
rpa-1, sqv-2, zyg-11, npp-6, air-1, rab-5, ptr-2, lig-1, npp-20, K07C11.11, puf-5, ribo-1, sep-1, sart-3, npp-2, sas-5
